Set: 15152267-TableS7
Species: Homo sapiens
Database: Harmonizome dataset GeneSigDB Published Gene Signatures
Study: PMID:15152267
Link: http://genesigdb.org/genesigdb/signaturedetail.jsp?signatureId=15152267-TableS7
Set type: PubMedID
Association: gene-PubMedID associations by PubMedID of publication reporting gene signature
Measurement: association by data aggregation

Genes (18):
LILRA6 MYB GPHRB ZW10 FADD CNR2 TP53 MRPS35 ZNF202 COG2 NCBP3 UBL4A GGPS1 APPBP2 ATF1 ZNF146 HMGCL PTPN9
